# schizophrenia 6

Organism: Rattus norvegicus
Source: Alliance of Genome Resources disease annotations
Evidence codes: IEA electronic annotation

A schizophrenia that has material basis in an autosomal dominant mutation of the SCZD6 gene on chromosome 8p21.

Associated genes (1):
- Nrg1 (neuregulin 1): implicated via orthology, IEA based on NRG1 (Hsa)

Identifier: DOID:0070082
Synonyms: NRG1-RELATED CONDITION; SCHIZOPHRENIA SUSCEPTIBILITY LOCUS, CHROMOSOME 8p-RELATED; SCZD6
Parent terms: is a autosomal dominant disease; is a schizophrenia
